Organism: Canis lupus familiaris
Source: Gene Ontology annotations
Aspect: biological process
Evidence codes: IBA biological aspect of ancestor; IEA electronic annotation

Genes annotated directly (1):
- SLC25A51 (solute carrier family 25 member 51): involved in, IBA; IEA

GO term: mitochondrial NAD transmembrane transport
The process in which NAD is transported across a mitochondrial membrane, into or out of the mitochondrion.
Identifier: GO:1990549
Parent terms: is a NAD transmembrane transport
